Immune cell, Fetal kidney
Homo sapiens, CellMarker 2.0

Cell Ontology: CL:0000738
Papers: Spatiotemporal immune zonation of the human kidney. Science (New York, N.Y.) 2019 (PMID 31604275)
Tissue: Fetal kidney
Condition: normal

Marker genes (8):
- CD3D (CD3 delta subunit of T-cell receptor complex): experiment (PMID 31604275)
- CD14 (CD14 molecule): experiment (PMID 31604275)
- FCGR3A (Fc gamma receptor IIIa): experiment (PMID 31604275)
- NKG7 (natural killer cell granule protein 7): experiment (PMID 31604275)
- PTPRC (protein tyrosine phosphatase receptor type C): experiment (PMID 31604275)
- MS4A1 (membrane spanning 4-domains A1): experiment (PMID 31604275)
- TPSAB1 (tryptase alpha/beta 1): experiment (PMID 31604275)
- CPA3 (carboxypeptidase A3): experiment (PMID 31604275)
